autosomal recessive spinocerebellar ataxia with axonal neuropathy 3
Rattus norvegicus, Rat Genome Database disease ontology annotations

An autosomal recessive cerebellar ataxia characterized by onset of slowly progressive axonal peripheral neuropathy in the first decade of life, evident in distal muscle weakness and atrophy and distal sensory impairment, followed by cerebellar ataxia and atrophy that has material basis in homozygous or compound heterozygous mutation in the COA7 gene on chromosome 1p32.3.

Identifier: DOID:0070465
Synonyms: COA7-RELATED CONDITION; SCAN3; spinocerebellar ataxia with axonal neuropathy 3; spinocerebellar ataxia with axonal neuropathy type 3
Parent terms: is a Autosomal Recessive Spinocerebellar Ataxia with Axonal Neuropathy
Evidence codes: ISO sequence orthology

Genes annotated directly (1):
- Coa7 (cytochrome c oxidase assembly factor 7): ISO from OMIM; ISO from ClinVar PMID:25741868
